Gene list: Regulation of Lymphocyte Proliferation (GO:0050670)
Species: Homo sapiens
Database: Enrichr library GO Biological Process 2026
Set type: genes annotated to a Gene Ontology biological process
Resource: http://www.geneontology.org/

Genes (24):
AHR, BTLA, CD209, CD22, EBI3, FGF10, IKZF3, IL12A, IL12B, IL12RB2, IL27, IL27RA, LEP, LGALS3, LST1, MZB1, PTPN22, SOX11, TNFRSF14, TNFRSF1B, TNFSF18, TNFSF8, TNFSF9, ZNF335
